Organism: Sus scrofa
Source: Gene Ontology annotations
Aspect: biological process
Evidence codes: IEA electronic annotation; ISS sequence or structural similarity

Genes annotated directly (3):
- ACTA1 (actin alpha 1, skeletal muscle): involved in, ISS
- FRMD4B (FERM domain containing 4B): involved in, IEA
- PROX1 (prospero homeobox 1): involved in, IEA

GO term: skeletal muscle thin filament assembly
The aggregation, arrangement and bonding together of proteins to form the actin-based thin filaments of myofibrils in skeletal muscle.
Identifier: GO:0030240
Parent terms: is a actin filament organization; part of skeletal myofibril assembly
